Organism: Mus musculus
Source: miEAA, miRWalk GO mature

microRNAs (3):
- mmu-miR-124-3p
- mmu-miR-136-5p
- mmu-miR-7b-5p

microRNA set: GO0044323 retinoic acid responsive element binding
